Organism: Homo sapiens
Source: TFLink, small- and large-scale evidence

Targets (1197):
AAGAB, AAMDC, ABL2, ACADSB, ACP2, ACTB, ACTMAP, ACTR1B, ACTR3B, ACTR8, ADK, ADNP, ADPRS, AEBP2, AFF1, AGA, AGBL3, AHNAK, AIDA, AIM2, AIP, AKAP10, AKAP13, AKAP3, AKT1S1,
ALG1, ALG12, ALG3, ALG8, ALKBH1, AMD1, ANAPC2, ANKRD13A, ANP32E, AP1G1, AP1S1, AP2B1, AP3D1, AP4S1, APTX, ARAP1, ARFGEF2, ARHGEF1, ARHGEF37, ARHGEF40, ARID1A, ARL15, ARMC1, ARMC5, ARMC8,
ARRDC3, ARVCF, ASB1, ASF1B, ATE1, ATF1, ATF4, ATF6B, ATF7IP, ATG14, ATG4B, ATG4D, ATP13A1, ATP2B4, ATP5MF, ATP5MF-PTCD1, ATP5MK, ATP5PD, ATP6V0A1, ATP6V0C, ATP6V1E2, ATRAID, ATRX, ATXN10, ATXN7L2,
AURKA, B2M, B3GALT6, B4GALT3, B9D1, B9D2, BAD, BAX, BBIP1, BCAT2, BCKDHA, BCL2L13, BCLAF1, BEND3, BLOC1S3, BLTP3B, BOP1, BRD2, BRF1, BRIX1, BROX, BRPF3, BSCL2, BTBD6, BTN2A1,
BTN2A2, BTN3A1, BTN3A2, BTN3A3, BUD23, C11orf68, C12orf43, C12orf56, C12orf57, C15orf61, C17orf75, C1orf174, C2CD2L, C2orf92, C5AR1, C7orf25, CAB39L, CABIN1, CACYBP, CALM1, CALM2, CALM3, CAMKMT, CAMLG, CARD8,
CARS2, CASD1, CAT, CATSPERD, CATSPERG, CBX3, CBX6, CCDC117, CCDC124, CCDC126, CCDC13, CCDC142, CCDC167, CCDC174, CCDC191, CCDC34, CCDC43, CCDC59, CCDC90B, CCND1, CCND3, CCNG2, CCT6B, CD74, CDC45,
CDK19, CDK4, CDK5RAP2, CDKAL1, CDKN2D, CDNF, CEBPB, CELF1, CENPK, CENPL, CENPO, CENPU, CEP120, CEP164, CEP350, CEP43, CEP95, CFAP251, CHCHD5, CHD2, CHTOP, CIAPIN1, CIC, CIPC, CKAP2,
CKS2, CLIC4, CLK1, CLK3, CLN3, CNOT1, CNOT2, CNPY4, COG1, COL1A1, COL1A2, COMMD10, COMMD7, COMMD9, COMT, COPS4, COPS6, COPS7B, COQ10A, COQ4, COQ5, COQ7, COQ9, COX10, COX14,
COX20, CPEB4, CPLANE2, CPNE1, CPSF3, CRADD, CRAT, CREBBP, CRELD2, CRK, CSNK1A1, CSNK2A1, CSTF1, CSTF2T, CTNNB1, CTU1, CUEDC2, CUTA, CUX1, CWC22, CXXC1, CYB561A3, CYC1, CYP46A1, DAAM1,
DAD1, DARS2, DAXX, DCAF6, DCP2, DDB2, DDIT4, DDX17, DDX39B, DDX41, DDX5, DEDD, DENND4A, DEPTOR, DERL3, DGKA, DGLUCY, DHODH, DHRS7B, DHX29, DHX38, DHX9, DIAPH1, DIDO1, DIP2A,
DLG4, DMAC2, DMAP1, DMWD, DNAAF5, DNAAF6, DNAI3, DNAJB1, DNAJC1, DNAJC11, DNAJC30, DNAJC7, DNLZ, DOCK4, DOHH, DOLK, DOLPP1, DOT1L, DPAGT1, DPH3, DRAP1, DRC3, DRC9, DSE, DUSP12,
DUSP28, DYNC1LI2, DYNC2I2, DYRK1B, ECE2, ECH1, ECI1, ECSIT, EDEM1, EEF1A1, EEF1AKMT4, EEF1AKMT4-ECE2, EGLN2, EGR1, EIF2B5, EIF2D, EIF3B, EIF3E, EIF3F, EIF3K, EIF4E, EIF4G2, EIF4G3, EIF4H, EIF5,
ELAVL3, ELL, ELOB, EMC9, EMG1, EML2, EML6, ENTR1, EPC1, EPM2AIP1, EPS15, ERAL1, ERH, ESCO1, ETAA1, EVI5L, EXOSC2, EXOSC5, FAF2, FAM107B, FAM117A, FAM174B, FAM193B, FAM204A, FAM222B,
FAM229A, FARS2, FARSA, FASLG, FASN, FASTK, FASTKD2, FBLIM1, FBXL18, FBXO11, FBXO16, FBXO28, FBXO31, FBXO38, FEM1A, FHIT, FKRP, FLVCR1, FLYWCH2, FOXN3, FSD2, FSIP1, FTH1, FTSJ3, FUZ,
GADD45GIP1, GALNS, GALNT16, GANAB, GARS1, GART, GATAD2A, GATB, GBF1, GDI1, GEMIN6, GET3, GFER, GFI1B, GHITM, GIT2, GLA, GLI1, GLOD4, GNA12, GNAI2, GNAS, GNL3L, GNPTG, GOLGB1,
GOLPH3L, GOT1, GPATCH3, GPATCH4, GPC2, GPR137, GRIK5, GRPEL1, GRWD1, GSK3B, GTF2A1, GTF3C6, GTPBP1, GUSB, H2AC6, H2BC13, H3-3A, H3C1, HACD2, HAUS5, HCFC1, HDAC4, HEXIM2, HIP1, HIPK1,
HLA-A, HLA-B, HLA-C, HLA-DMA, HLA-DMB, HLA-DOA, HLA-DOB, HLA-DPA1, HLA-DPB1, HLA-DQA1, HLA-DQB1, HLA-DRA, HLA-DRB1, HLA-DRB3, HLA-DRB4, HLA-DRB5, HLA-F, HLA-G, HMG20B, HMGB1, HMGCL, HNRNPC, HNRNPH2, HNRNPM, HNRNPUL1,
HNRNPUL2, HNRNPUL2-BSCL2, HOOK2, HSD17B12, HSF1, HSPA14, ID2, IDH3B, IFT46, IFT57, IGHMBP2, IK, IKZF5, IL20RB, IL4, ILF3, IMMT, IMP4, ING3, ING4, INO80, INO80B, INO80B-WBP1, INO80C, IP6K2,
IPO8, IPPK, IQCH, IQGAP2, IRF1, IRF2, ISCA2, ISCU, IST1, ITGB1BP1, ITPA, KANSL2, KANSL3, KAT5, KAT6A, KAT6B, KAT7, KATNB1, KBTBD4, KCNF1, KCTD10, KCTD2, KCTD5, KDM4A, KDM5C,
KDM6B, KEAP1, KHDC4, KIAA0319L, KIAA1143, KIF15, KLHL11, KLHL28, KLLN, KMT2C, KMT2E, KMT5B, KNL1, KNSTRN, KNTC1, KPTN, KRR1, KTI12, KYAT1, LARS2, LEMD2, LEMD3, LIMD1, LIN28A, LIN7C,
LMF1, LMTK2, LOC441493, LONP1, LPXN, LRBA, LRCH3, LRRC14, LRRC27, LRRC31, LRRC41, LRRC59, LRRC8A, LRSAM1, LRTOMT, LSG1, LSM5, LSM7, LSP1, LSR, LTBP4, LYRM4, MAIP1, MANBAL, MAP1LC3B,
MAP2K5, MAP3K14, MAP3K7, MAP4K1, MAP7D3, MAP9, MAPRE2, MARK3, MAU2, MBD2, MBOAT7, MCCC1, MCL1, MCM5, MCMBP, MDH1B, MED13, MED25, MED28, MED4, MEF2C, MEMO1, METAP1D, METTL25, METTL3,
METTL4, MFF, MFSD11, MFSD6, MIB2, MICU2, MINDY1, MKKS, MKLN1, MKNK2, MLEC, MLH1, MMP9, MOB3A, MORC3, MORF4L1, MORN1, MOSPD3, MPC2, MPDU1, MR1, MRM3, MRPL1, MRPL20, MRPL21,
MRPL3, MRPL32, MRPL38, MRPL42, MRPL44, MRPL46, MRPL47, MRPL52, MRPS11, MRPS15, MRPS18B, MRPS24, MRPS27, MRPS28, MRPS30, MRPS35, MSANTD2, MSGN1, MSH2, MT-CO1, MT-CYB, MT-ND1, MT-ND6, MTF2, MTHFD2,
MTMR12, MTO1, MTREX, MUTYH, MXD1, MXD4, MYBPC2, MYDGF, MYO1A, MZT2B, N4BP1, NAA35, NAA60, NABP1, NAGPA, NARS1, NASP, NCBP3, NCDN, NCK1, NCOA5, NCOR1, NDC80, NDRG3, NDUFA13,
NDUFA2, NDUFA3, NDUFA9, NDUFAF8, NDUFB5, NDUFS2, NDUFS3, NDUFS7, NECAP1, NEK10, NELFA, NF2, NFE2L1, NFIA, NFKBIB, NFYC, NGDN, NICN1, NLRP11, NOM1, NOP53, NOXO1, NR1H3, NR3C1, NRF1,
NUBPL, NUDCD3, NUDT3, NUMA1, NUP188, NUP35, NUP42, NUP62CL, NXPH4, ODAD3, ODC1, OLFML2A, OR2I1, OR4E2, OSBPL11, OSCAR, OSR2, OTOA, OTUB1, OTUD5, OXA1L, OXNAD1, OXSR1, PABPN1, PACS2,
PAGR1, PARVG, PATL2, PCED1A, PCF11, PCGF2, PCIF1, PCNX1, PDCD11, PDCD4, PDE4B, PDE6D, PDF, PDHB, PDXP, PEF1, PER1, PEX1, PEX14, PEX16, PFDN4, PHB2, PHF8, PHGDH, PHLDA1,
PI4K2A, PICALM, PIGU, PIK3IP1, PIK3R3, PIN1, PINLYP, PIP4P1, PISD, PJA2, PKM, PLA2G6, PLCXD2, PLGRKT, PLK3, PLK4, PLOD3, PLPBP, PLXNA1, PM20D2, PMPCA, PNRC1, PNRC2, POGLUT1, POLD2,
POLDIP3, POLR1C, POLR2H, POLR2K, POLR3D, PPARA, PPCDC, PPIH, PPP1CC, PPP1R10, PPP1R12B, PPP1R21, PPP1R3F, PPP2R1B, PPP2R5D, PPP2R5E, PPP3R1, PPP4R3A, PPP6R1, PPP6R3, PPRC1, PPT1, PPWD1, PRDM10, PREPL,
PRKCSH, PRKCZ, PRMT5, PRPSAP1, PRR11, PRR14, PRSS2, PRUNE1, PSKH1, PSMA2, PSMA5, PSMB2, PSMB7, PSMB8, PSMB9, PSMC3, PSMC5, PSMD3, PSMD8, PTAR1, PTBP1, PTCD1, PTCD2, PTEN, PTMA,
PTMS, PTPA, PTPN4, PTPRCAP, PTRH1, PTRHD1, PUF60, PUM1, PVR, PYM1, QRICH1, QRSL1, QSOX2, QTRT1, QTRT2, RAB11A, RAB22A, RAB40B, RAB40C, RAB4B, RAB6A, RAB7A, RABGGTB, RACGAP1, RACK1,
RAD1, RAD23A, RADX, RAF1, RALA, RANBP6, RAP2A, RBM12, RBM15, RBM15B, RBM23, RBM25, RBM28, RBM33, RBM39, RBM42, RBM48, RBM5, RC3H1, RCAN1, RCC1L, RCE1, RCL1, REC8, RER1,
REV3L, REXO1, RFX5, RHOD, RHOF, RILPL2, RIPOR1, RLF, RMI1, RNF114, RNF168, RNF169, RNF187, RNF214, RNF220, RPA2, RPAP1, RPF2, RPL12, RPL13A, RPL35A, RPL7L1, RPN1, RPRD2, RPS11,
RPS27, RPS6KA5, RPTOR, RRM1, RRP15, RSBN1L, RSF1, RSPH1, RTN4IP1, RUFY1, RUVBL1, RXRB, S100A4, SAE1, SAMM50, SARAF, SASS6, SBNO1, SCAF8, SCFD1, SCRIB, SCYL3, SDCBP2, SDF4, SDHD,
SEC23IP, SEC24C, SEC62, SELENOS, SENP2, SENP6, SEPTIN7, SERBP1, SERTAD1, SESN3, SETDB2, SFPQ, SFSWAP, SH3BP5L, SHLD1, SHOC2, SIK3, SIRT1, SIRT2, SKA2, SLBP, SLC17A5, SLC25A12, SLC25A44, SLC25A46,
SLC26A3, SLC2A1, SLC2A12, SLC39A7, SLC39A9, SLC43A2, SLC4A1AP, SLC5A6, SLC61A1, SLC68A1, SLC71A1, SLC7A7, SLC9A1, SLIRP, SLMAP, SLTM, SLX4IP, SMARCD2, SMG5, SMIM30, SMPD4, SMTN, SNAI1, SNRPA, SNRPF,
SNX1, SNX12, SNX13, SNX8, SON, SOX12, SPAG7, SPCS2, SPHK2, SPNS1, SPPL2B, SPRYD3, SPTLC1, SRCAP, SREK1, SRP68, SRRM2, SRRM3, SRRT, SRSF1, SRSF2, SRSF3, SRSF5, SRSF7, SSNA1,
ST3GAL3, STAG2, STAG3, STAM, STAT1, STK10, STK3, STOML2, STRIP1, STRN4, SUGP1, SULT2B1, SUPT7L, SUV39H2, SWT1, SYBU, SYNRG, SYT7, SZRD1, TAB1, TAB3, TAF15, TAF3, TAF4, TAF6,
TAF8, TANGO2, TANGO6, TAOK2, TAP1, TARDBP, TAX1BP3, TBC1D14, TBC1D17, TBC1D2, TBC1D22B, TBL3, TCAIM, TCERG1, TCP11L1, TECPR2, TELO2, TEPSIN, TFCP2, THADA, THAP2, THAP4, THNSL1, TIMM10, TIMM22,
TIMM44, TIMM50, TIMM8B, TJP3, TM2D1, TM2D3, TM9SF4, TMA16, TMED10, TMEM101, TMEM11, TMEM131, TMEM138, TMEM187, TMEM217, TMEM231, TMEM232, TMEM243, TMEM39A, TMEM79, TMEM94, TMX4, TNFAIP8, TOB2, TOE1,
TOM1L2, TOMM22, TOMM40L, TOP2B, TOR1A, TOR1B, TOR2A, TP53, TP53INP1, TPGS1, TPP1, TPST1, TRA2B, TRAPPC2L, TRAPPC6A, TREM1, TRIM14, TRIM26, TRIM69, TRIR, TRMT13, TRMT1L, TRNAU1AP, TRUB1, TRUB2,
TSC1, TSC22D1, TSEN34, TSPAN10, TSPAN3, TSPYL1, TSPYL2, TSPYL4, TSR3, TSSK6, TTC16, TTC17, TTC31, TTC8, TTC9C, TTLL11, TTLL3, TUBA1A, TULP3, TVP23B, TXLNB, TXNDC15, TXNL4B, TXNRD2, TYK2,
TYW2, TYW5, TZMP1, UBA52, UBB, UBC, UBE2D3, UBE2G1, UBE2L3, UBE2N, UBE2V2, UBE3B, UBIAD1, UBN2, UBXN7, UFC1, UFD1, UQCC2, UQCRH, USE1, USF1, USP1, USP21, USP24, USP31,
USP47, UTP20, UTY, VAC14, VCP, VCPKMT, VMA22, VPS16, VPS26C, VPS35L, VPS50, VPS53, WASHC4, WBP1, WBP1L, WDR18, WDR48, WDR82, WDR90, WIPF2, WRAP53, WRNIP1, WSB1, WWOX, XKR6,
XPO4, XPO6, XRCC1, XRRA1, XXYLT1, YARS1, YARS2, YIPF3, YPEL2, YWHAE, YWHAQ, YWHAZ, ZBED5, ZBED6, ZBTB11, ZBTB17, ZBTB18, ZBTB40, ZBTB7B, ZC3H11A, ZC3H4, ZC3H6, ZC3HC1, ZFAND4, ZFAT,
ZFC3H1, ZFP91, ZFP91-CNTF, ZFR, ZFYVE26, ZMAT2, ZMYM5, ZNF143, ZNF175, ZNF185, ZNF20, ZNF207, ZNF253, ZNF268, ZNF273, ZNF385C, ZNF41, ZNF429, ZNF432, ZNF484, ZNF487, ZNF490, ZNF507, ZNF556, ZNF574,
ZNF584, ZNF585A, ZNF585B, ZNF613, ZNF614, ZNF615, ZNF649, ZNF672, ZNF688, ZNF689, ZNF70, ZNF747, ZNF764, ZNF775, ZNF791, ZNF793, ZNF81, ZNF821, ZNF830, ZNHIT1, ZPBP, ZYX

Transcription factor: CIITA (class II major histocompatibility complex transactivator)
